regulation of centromeric sister chromatid cohesion
Canis lupus familiaris, Gene Ontology annotations

Any process that modulates the frequency, rate or extent of sister chromatid cohesion in the centromeric region of a chromosome.

Identifier: GO:0070602
Synonyms: regulation of sister chromatid cohesion at centromere
Parent terms: is a regulation of sister chromatid cohesion
Regulates: regulates centromeric sister chromatid cohesion
Child terms with annotated genes: regulation of maintenance of mitotic sister chromatid cohesion, centromeric (1)
Aspect: biological process
Evidence codes: IBA biological aspect of ancestor; IEA electronic annotation; ISS sequence or structural similarity

Genes annotated directly (2):
- AXIN2 (axin 2): involved in, IBA; IEA
- CTNNB1 (catenin beta 1): involved in, IEA; ISS

Further genes annotated to more specific terms (1):
BUB1
